PMC8119182-jciinsight-6-137593-s075.xlsx-Guinea Pig Down Late-Column12
Homo sapiens, Enrichr library Rummagene signatures

Study: PMC8119182
Set type: gene sets mined from supplementary tables of open-access papers
Resource: https://rummagene.com/

Labelled down (109):
ABHD11, ACADS, ACADVL, ACSF3, ACSL1, ACTBL2, AGPAT5, AKR1B1, APOBEC2, ATP5F1A, ATP5F1E, ATP5F1EP2, ATP5ME, ATP5PB, ATP5PO, ATPAF1, BLVRB, CAMK2D, CAMK2G, CAPZA1, CAPZA2, CAPZB, CKM, COL1A1, COQ10A,
COQ6, COX7A1, COXFA4, CRAT, CRYL1, CUL1, DCN, DCXR, DDX1, DHRS11, DMPK, DNAJA3, ECSIT, EHD1, EHHADH, EIF2A, ENDOG, FAM234A, FHL2, FN3K, FXYD1, GASK1B, GMPS, GPD2, GPT,
GSTP1, HADHA, HDHD5, HNRNPL, HSCB, IDH3B, ISOC2, LPCAT3, LRRC39, MAOA, MAPK14, MAPKAPK2, MB, MDP1, ME2, MPC1, MYH6, MYL10, NAMPT, NAV1, NEK7, NIBAN1, NIF3L1, NT5C3A, OAT,
OLA1, OMA1, PANK4, PAQR9, PARP1, PDE3A, PDLIM5, PDXP, PKP2, PLN, PRDX3, PRDX5, PRKAB2, PTDSS1, PYCR3, PYGM, RAB3A, RABGGTA, RBP4, RRAD, SGCA, SLC25A10, SMS, SND1, SRA1,
STXBP3, SUCLA2, SUOX, TECRL, TEFM, TF, TPPP, UQCRQ, VAT1L
